transcription repressor complex
Sus scrofa, Gene Ontology annotations

A protein complex that possesses activity that prevents or downregulates transcription.

Identifier: GO:0017053
Synonyms: transcription factor inhibitor complex; transcriptional repressor complex
Parent terms: is a transcription regulator complex
Child terms with annotated genes: RNA polymerase II transcription repressor complex (14); Cry-Per complex (1)
Aspect: cellular component
Evidence codes: IBA biological aspect of ancestor; IEA electronic annotation; ISS sequence or structural similarity

Genes annotated directly (2):
- F1RTW1: part of, ISS; IBA; IEA
- INSM2 (INSM transcriptional repressor 2): part of, IBA

Genes annotated directly: part of, IEA (41):
- NCOR2 (nuclear receptor corepressor 2)
- RCOR1 (REST corepressor 1)
- RCOR3 (REST corepressor 3)
- HDAC3 (histone deacetylase 3)
- GFI1 (growth factor independent 1 transcriptional repressor)
- SIN3A (SIN3 transcription regulator family member A)
- DDX20 (DEAD-box helicase 20)
- JAZF1 (JAZF zinc finger 1)
- H1-0 (H1.0 linker histone)
- A0A287ALP7
- NCOR1 (nuclear receptor corepressor 1)
- PHF12 (PHD finger protein 12)
- LIN9 (lin-9 DREAM MuvB core complex component)
- SP1 (Sp1 transcription factor)
- NR5A2 (nuclear receptor subfamily 5 group A member 2)
- NR0B2 (nuclear receptor subfamily 0 group B member 2)
- HOXC9 (homeobox C9)
- LIN37 (lin-37 DREAM MuvB core complex component)
- HDAC2 (histone deacetylase 2)
- ZFPM1 (zinc finger protein, FOG family member 1)
- RELB (RELB proto-oncogene, NF-kB subunit)
- CORO2A (coronin 2A)
- JUN (Jun proto-oncogene, AP-1 transcription factor subunit)
- POU5F1 (POU class 5 homeobox 1)
- GATA1 (GATA binding protein 1)
- MDM2 (MDM2 proto-oncogene)
- MIER1 (MIER1 transcriptional regulator)
- ELANE (elastase, neutrophil expressed)
- RBBP8 (RB binding protein 8, endonuclease)
- CDX2 (caudal type homeobox 2)
- CCND1 (cyclin D1)
- A0A8W4FBP4
- ARID4A (AT-rich interaction domain 4A)
- MEN1 (menin 1)
- GPS2 (G protein pathway suppressor 2)
- ZBTB16 (zinc finger and BTB domain containing 16)
- TFAP4 (transcription factor AP-4)
- GLI3 (GLI family zinc finger 3)
- HEY2 (hes related family bHLH transcription factor with YRPW motif 2)
- KDM1A (lysine demethylase 1A)
- ETV3 (ETS variant transcription factor 3)

Genes annotated directly: part of, IBA; IEA (5):
- DEPDC1 (DEP domain containing 1)
- GMNN (geminin DNA replication inhibitor)
- INSM1 (INSM transcriptional repressor 1)
- PRDM10 (PR/SET domain 10)
- TBL1XR1 (TBL1X/Y related 1)

Further genes annotated to more specific terms (13):
CTNNBIP1, BIN1, CTNNB1, TFDP1, LIN52, MNT, E2F6, FOXO3, CRY2, MXD1, LIN54, MYC, DR1
